C-X-C chemokine receptor type 6 (CXCR6)
Therapeutic Target Database, literature-reported target

Gene: CXCR6
Synonyms: TYMSTR; STRL33; G-protein coupled receptor bonzo; G-protein coupled receptor STRL33; G protein-coupled receptor bonzo; G protein-coupled receptor STRL33; Chemokine receptor CXCR6; CXCR-6; CXC-R6; CDw186; CD186; BONZO
Class: GPCR rhodopsin
Function: Used as a coreceptor by SIVs and by strains of HIV-2 and m-tropic HIV-1. Receptor for the C-X-C chemokine CXCL16.

Drugs by highest clinical status
Investigative: AMD3101 (antagonist)
